Organism: Mus musculus
Source: Alliance of Genome Resources curated wild-type expression
Aspect: anatomical structure

Genes expressed here (14):
- Bmper (BMP-binding endothelial regulator): (TS20, RNA in situ) PMID:20807528
- Chrd (chordin): (TS20, immunohistochemistry) PMID:20807528
- Hoxa3 (homeobox A3): (TS20, RNA in situ) PMID:2904354
- Hoxa5 (homeobox A5): (TS20, RNA in situ) PMID:1976088; (TS20, RNA in situ) PMID:9603431; 1 more
- Hoxa7 (homeobox A7): (TS20, RNA in situ) PMID:1358593; (TS19, RNA in situ) PMID:8625838
- Hoxb3 (homeobox B3): (TS19, RNA in situ) PMID:8625838
- Hoxb4 (homeobox B4): (TS19, RNA in situ) PMID:8625838
- Hoxb5 (homeobox B5): (TS19, RNA in situ) PMID:8625838
- Hoxb6 (homeobox B6): (TS19, RNA in situ) PMID:8625838; (TS19, RNA in situ) PMID:8104549
- Hoxb8 (homeobox B8): (TS19, RNA in situ) PMID:8625838
- Hoxc5 (homeobox C5): (TS20, RNA in situ) PMID:1976088; (TS19, RNA in situ) PMID:8625838
- Hoxc6 (homeobox C6): (TS20, RNA in situ) PMID:9242489; (TS19, RNA in situ) PMID:8625838
- Hoxd4 (homeobox D4): (TS19, RNA in situ) PMID:8625838; (TS20, RNA in situ) PMID:2898782
- Pax1 (paired box 1): (TS20, RNA in situ) PMID:8625838

Structure: T3 vertebral cartilage condensation
Identifier: EMAPA:19360
Parent terms: is a thoracic vertebral cartilage condensation
